I band
Macaca mulatta, Gene Ontology annotations

A region of a sarcomere that appears as a light band on each side of the Z disc, comprising a region of the sarcomere where thin (actin) filaments are not overlapped by thick (myosin) filaments; contains actin, troponin, and tropomyosin; each sarcomere includes half of an I band at each end.

Identifier: GO:0031674
Synonyms: I disc; isotropic disc; J disc
Parent terms: is a cellular anatomical structure; part of sarcomere
Child terms with annotated genes: Z disc (96)
Aspect: cellular component
Evidence codes: IBA biological aspect of ancestor; IEA electronic annotation

Genes annotated directly (4):
- KLHL40 (kelch like family member 40): is active in, IBA | located in, IEA
- MYL3 (myosin light chain 3): is active in, IBA | located in, IEA
- MYZAP (myocardial zonula adherens protein): is active in, IBA
- TUFT1 (tuftelin 1): is active in, IBA

Genes annotated directly: located in, IEA (11):
ANKRD2, ANKRD1, RYR1, REM1, ANKRD23, CACNA1S, MYPN, TTN, KAT2B, CFL2, SMTNL1

Further genes annotated to more specific terms (92):
A0A5F8APL3, A0A5F8ATV9, ACTN1, ACTN2, ACTN3, ACTN4, AKAP4, ASB2, ATP2B4, BAG3, BMP10, C9H10orf71, CACNA1D, CASQ1, CASQ2, CRYAB, CSRP2, CSRP3, CTNNB1, DES, DNAJB4, DNAJB6, DST, FBP2, FBXO32,
FHL3, FKBP1A, FKBP1B, FRG1, GGPS1, GLRX3, HOMER1, HSPB1, IGFN1, ITGB1BP2, JPH1, JPH2, JUP, KCNN1, KCNN2, KCNN3, KRT19, KY, LDB3, LOC698743, LOC708538, MYH6, MYL12B, MYL9, MYO18B,
MYOZ1, MYOZ2, MYOZ3, NDST1, NEBL, NEXN, NOS1, NRAP, PALLD, PARVA, PARVB, PDLIM1, PDLIM2, PDLIM3, PDLIM4, PDLIM5, PDLIM7, PGM5, PKD2L2, PLEC, PPP1R12A, PPP1R12B, PPP2R5A, PPP3CB, RYR2,
RYR3, SCN1A, SCN3B, SCN5A, SMN1, SPTAN1, SRI, STUB1, SYNC, SYNE2, SYNPO2, SYNPO2L, TCAP, TRIM54, TRIM63, UNC45B, XIRP2
